Organism: Homo sapiens
Source: Harmonizome dataset HMDB Metabolites of Enzymes
Set type: metabolite
Association: protein-metabolite associations by manual literature curation
Measurement: association by literature curation

Genes (34):
- APOA1 (apolipoprotein A1)
- APOA4 (apolipoprotein A4)
- APOA5 (apolipoprotein A5)
- APOB (apolipoprotein B)
- APOC3 (apolipoprotein C3)
- APOE (apolipoprotein E)
- CD36 (CD36 molecule (CD36 blood group))
- CEL (carboxyl ester lipase)
- CES1 (carboxylesterase 1)
- CETP (cholesteryl ester transfer protein)
- CPT1A (carnitine palmitoyltransferase 1A)
- CPT1B (carnitine palmitoyltransferase 1B)
- CPT2 (carnitine palmitoyltransferase 2)
- DGAT1 (diacylglycerol O-acyltransferase 1)
- DGAT2 (diacylglycerol O-acyltransferase 2)
- LIPA (lipase A, lysosomal acid type)
- LIPC (lipase C, hepatic type)
- LIPE (lipase E, hormone sensitive type)
- LIPF (lipase F, gastric type)
- LIPG (lipase G, endothelial type)
- LPL (lipoprotein lipase)
- MGLL (monoglyceride lipase)
- MOGAT1 (monoacylglycerol O-acyltransferase 1)
- MOGAT2 (monoacylglycerol O-acyltransferase 2)
- MOGAT3 (monoacylglycerol O-acyltransferase 3)
- MTTP (microsomal triglyceride transfer protein)
- P4HB (prolyl 4-hydroxylase subunit beta)
- PLB1 (phospholipase B1)
- PNLIP (pancreatic lipase)
- PNLIPRP1 (pancreatic lipase related protein 1)
- PNLIPRP2 (pancreatic lipase related protein 2 (gene/pseudogene))
- PNPLA3 (patatin like domain 3, 1-acylglycerol-3-phosphate O-acyltransferase)
- PNPLA4 (patatin like domain 4, phospholipase and triacylglycerol lipase)
- SLC27A1 (solute carrier family 27 member 1)

Gene set: TG(14:0/18:3(9Z,12Z,15Z)/20:5(5Z,8Z,11Z,14Z,17Z))
Link: http://www.hmdb.ca/metabolites/HMDB42777
